# Bone_Lu07_301genes

Organism: Homo sapiens
Source: GeneSigDB
Tissue: Bone
Study organism: Human
Platform: Agilent_HumanGenome
Source paper: PMID 17682054, Table11

TABLE 1. Changes (n-fold) in genes regulated by GR isoforms. List was generated by gene ontology cell death and regulated by at least one GR isoform (*  P < 0.0001). There are 301 genes in the list  25 of which are regulated by all GR isoforms 

Genes (300):
A2M, ABL1, AC004410.1, AC013461.1, ACTN1, ACTN2, AIFM3, AKT1, AKT2, AKTIP, AMIGO2, ANGPTL4, APOE, APOL3, APTX, ARID4B, ATG12, ATG4B, ATXN1, ATXN2, BABAM2, BAG1, BAG2, BAG3, BAG4,
BARD1, BCL10, BCL2L1, BCL2L11, BCL2L14, BCL2L2, BCOR, BIN1, BMF, BNIP3L, BOK, BRAF, BRCA1, BRWD1, BTG1, BTK, C1QTNF1, C1QTNF2, C1QTNF4, C1QTNF7, CAPN2, CARD10, CARD14, CARD6, CASP10,
CASP4, CASP6, CASP7, CASP9, CBX4, CCAR1, CCL2, CCNB1, CD38, CD40LG, CD70, CDK11A, CDKN1A, CIDEA, CIDEC, CKAP2, CLCF1, CLK2, COQ8A, CORO1C, CORO2A, CSRNP1, CSRNP2, CTNNBL1, CUL1,
CUL4A, DAD1, DAG1, DAPK2, DAPK3, DAXX, DCAF12L1, DEDD2, DIABLO, DMAP1, DNASE1L3, DPF2, DPP7, DUSP16, DUSP22, DYNLL1, DYNLL2, EBAG9, ELMO2, ELMOD1, ELMOD2, ELMOD3, EMP1, ENC1, ENDOG,
EPO, ERN1, F2R, FADD, FASTKD1, FASTKD2, FASTKD5, FOXO3, GAB1, GADD45A, GADD45B, GLIPR1, GLP2R, GLUL, GPR65, GULP1, GZMA, HNRNPU, HUS1B, IER3, IFI6, IFIH1, IFT122, IGF1R, IKBKB,
IL15, IL15RA, IL18, IL1B, IL1RAP, IL24, IL36G, IL3RA, IL7R, ING1, ING2, ING3, INHBA, IP6K3, IRF1, ITGB2, JADE1, JMJD6, JUND, KAT5, LGALS12, LGALS8, LMTK1, LTB, MAEA,
MAGI3, MAL, MALT1, MAP3K14, MAP3K7, MAPK1, MAPK9, MAX, MCL1, MDM4, MOAP1, MORC1, MSX2, MYD88, NAIP, NAMPT, NFKB1, NFKB2, NFKBIA, NGFR, NLRC4, NLRP10, NLRP3, NME5, NMT1,
NOD2, NOL3, NRG2, NSMAF, NTF3, NTRK1, OLR1, PAK1, PAK2, PAK6, PARP4, PAWR, PAX3, PDCD1LG2, PDCD4, PDCD7, PDCL3, PEA15, PHLDA2, PIK3CB, PIK3CD, PIK3R1, PIK3R3, PLAGL1, PLEKHF1,
POGK, PPP1R13L, PPP1R15A, PPP2CA, PPP2R1B, PPP3CA, PPP3CC, PPP3R1, PRKACB, PRKAR1A, PRKAR1B, PRKCB, PRKCD, PRKCE, PRKCI, PRLR, PSEN1, PSMG2, PTK2B, PTRH2, RAD21, RBMS2, RBMS3, RELA, RELT,
RERE, RHOB, RIPK1, RIPK2, RNF38, ROCK1, RP11-1280I22.1, RRAGC, RTN4, SAP30BP, SCARB1, SGK1, SGPL1, SGPP1, SH3GLB1, SH3KBP1, SIAH1, SIAH2, SMAD1, SNCA, SON, SOX4, SRGN, STAT3, STAT5A,
STAT6, STK17B, SUMO2, TADA3, TESMIN, THAP1, TIMP3, TLR1, TLR5, TM2D2, TM2D3, TNFAIP1, TNFAIP2, TNFAIP3, TNFAIP6, TNFAIP8, TNFRSF10A, TNFRSF10B, TNFRSF11B, TNFRSF12A, TNFRSF1A, TNFRSF1B, TNFRSF21, TNFRSF25, TNFRSF8,
TNFSF11, TNFSF14, TNFSF4, TNFSF9, TP53BP2, TP53I3, TRAF1, TRAF3, TRAF3IP2, TRAF4, TRAF5, TRIB3, TRIM45, UBE2K, UNC13B, WDR12, WDR26, WDR3, WDR31, WDR37, WDR6, YWHAG, YWHAH, YWHAZ, ZNF346
